GO term: trace-amine receptor activity
Species: Bos taurus
Database: Gene Ontology annotations
Description: Combining with a trace amine to initiate a change in cell activity. Trace amines are biogenic amines that are synthesized from aromatic amino acids and are substrates for monoamine oxidase, and are therefore detectable only at trace levels in mammals.
Identifier: GO:0001594
Parent terms: is a G protein-coupled amine receptor activity
Child terms with annotated genes: trimethylamine receptor activity (1)
Aspect: molecular function
Evidence codes: IBA biological aspect of ancestor; IEA electronic annotation

Genes annotated directly: enables, IEA; IBA (10):
- TAAR3 (trace amine associated receptor 3)
- TAAR6 (trace amine associated receptor 6)
- TAAR9 (trace amine associated receptor 9)
- F1MNY9
- TAAR2 (trace amine associated receptor 2)
- TAAR5 (trace amine associated receptor 5)
- LOC516101 (trace amine-associated receptor 8)
- F1MIP2
- TAAR1 (trace amine associated receptor 1)
- LOC511136 (trace amine-associated receptor 6)

Genes annotated directly: enables, IEA (8):
LOC785080 A0ABI0NPD7 A0ABI0NV26 TAAR8 A0AAA9SVX9 LOC785236 LOC100336507 LOC613867
